# Jmy

Organism: Mus musculus
Source: miEAA, miRTarBase mature

microRNAs (6):
mmu-miR-125a-5p, mmu-miR-125b-5p, mmu-miR-301b-3p, mmu-miR-344-3p, mmu-miR-344c-3p, mmu-miR-351-5p
